Gene list: medulloblastoma
Species: Homo sapiens
Database: Harmonizome dataset DISEASES Text-mining Gene-Disease Association Evidence Scores
Description: A malignant neoplasm that may be classified either as a glioma or as a primitive neuroectodermal tumor of childhood (see NEUROECTODERMAL TUMOR, PRIMITIVE). The tumor occurs most frequently in the first decade of life with the most typical location being the cerebellar vermis. Histologic features include a high degree of cellularity, frequent mitotic figures, and a tendency for the cells to organize into sheets or form rosettes. Medulloblastoma have a high propensity to spread throughout the craniospinal intradural axis. (From DeVita et al., Cancer: Principles and Practice of Oncology, 5th ed, pp2060-1). A malignant, invasive embryonal neoplasm arising from the cerebellum. It occurs predominantly in children and has the tendency to metastasize via the cerebrospinal fluid pathways. Signs and symptoms include truncal ataxia, disturbed gait, lethargy, headache, and vomiting. There are four histologic variants: classic medulloblastoma, desmoplastic medulloblastoma, large cell medulloblastoma, and medulloblastoma with extensive nodularity and advanced neuronal differentiation. (from NCI Thesuarus) (Experimental Factor Ontology, EFO_0002939)
Set type: disease
Association: gene-disease associations from automated text-mining of biomedical literature
Measurement: association by text-mining

Genes (540):
SHH, PTCH1, PPP1R12A, GLI1, SMO, CD99, EWSR1, ENO2, SYP, SUFU, MYCN, FLI1, TP53, KCTD11, OTX2, GFAP, GLI2, NES, ATOH1, SMARCB1, PTCH2, PROM1, CTNNB1, ZIC1, HIC1,
NOTCH1, FANCL, INSM1, B3GAT1, MSI1, NOTCH2, NOTCH2NLA, MYC, MGMT, FSTL5, DDX3X, AXIN1, SAG, BMI1, CENPV, MAP2, RBFOX3, CCND1, NTRK3, NCAM1, CASP8, NGF, PPM1D, ERBB2, NGFR,
PTPRC, EGFR, HPDL, CWC27, ARHGAP36, BARHL1, AKT1, RPH3AL, CCND2, MYOG, KCTD21, GLYCTK, ZZEF1, PRDM13, GDF7, DMBT1, PTEN, SOX2, REST, KMT2B, RASSF1, ZMYM3, GLI3, ERBB4, SRP72,
IGF1, CREBZF, SFRP1, IRS1, KDM6A, MXI1, OR4C12, OTX1, HGFAC, STAT3, CCAR1, MB, CDKN1A, CHGA, SRRM4, SOX4, CDKN2A, SMARCA4, C9orf78, TGIF2, ERBB3, MIB1, NRBP2, KCTD6, CLDN6,
SLITRK3, FUT4, NTF3, PCNA, NEO1, SST, MDM2, GRM4, MYOD1, IL13RA2, HDAC9, SAMD3, TNFSF10, HES1, GRIN3B, IDH1, MYCL, APC2, MCRIP2, OLIG2, ZNF638, MELK, MTOR, IGF1R, CASP3,
BCOR, ANKRD12, CDK6, ZIC4, FAM131B, FAXDC2, OVCA2, NEUROD2, EZH2, TOP1, IGF2, AURKA, NHLH1, GRIK4, AGO2, DPYSL3, WT1, AKNA, MCM9, SSTR2, MET, DIS3L, BIRC5, PDGFRA, BCL2L1,
UBE2J1, NECTIN3, SLITRK2, MED14, DPH1, DICER1, SPINT2, PARP1, BRD4, TUBG2, GPS2, ZNF157, STAT2, TNC, KDM7A, ALPG, ALPP, ALPL, DES, PCGF2, FBXW10, CADPS, JKAMP, LINC00207, NUMBL,
GAS7, HNF4A, BAX, ZIC2, SLITRK4, GFI1B, SLITRK5, NEURL1, NF2, ZIC5, CD34, SMARCD2, NF1, BTRC, FOXG1, MIR183, RB1, KDM6B, CFLAR, MXD4, NEUROG1, INA, PAX2, ARID1A, HRAS,
BSG, TIMP3, ASPM, DOCK6, TICAM2, TTF1, EN1, MAP4, ASCL1, KIAA1549, AFP, IDH2, APPBP2, BHLHE23, PAX6, CDKN1B, GNRH2, CRX, YAP1, MAPT, SLITRK6, PHF19, LYAR, RAC1, TUBG1,
SAP18, BACC1, MXD3, GRIN2D, F13B, RPL30, MKI67, WNT1, UBE2G1, ZNF521, GAGE1, H3-3B, H3-3A, VIM, FREM3, DDX42, NNAT, MMP9, CCM2, MPRIP, MYL4, TERT, HK2, GSK3B, MNT,
PCGF1, IGFBP6, ZBTB18, PAX3, CDK4, NIBAN1, DKK2, SSR1, KIF3A, DNTT, KCNH5, CDH1, DDX1, RPS20, DAPK1, HNRNPAB, TYRO3, RAC3, NAP1L4, NEFM, GAGE12I, SOX10, CD44, FASLG, ABCA8,
DKK1, BCORL1, SCYL1, ABCG2, SNED1, KCNA1, PBRM1, CCNB1, SHC1, TP73, PAX7, NELL2, PMS2, BCCIP, MXD1, MAGEA1, NFIA, GADD45A, ANXA5, FOXF1, GLUL, ADGRG2, RBM14, TGDS, JAG1,
FADD, PCDHGA10, ELAVL2, H3-7, GRIK1, THBS4, ZFAT, MEIS1, EN2, PLPP3, LIFR, MYT1L, ACTL6A, BCL2, MKNK2, MAP1B, HHIP, FOS, FGF2, DBF4, PRC1, SRC, SSR2, NANOG, SLCO6A1,
HSPB1, SMARCC2, CDK14, CCNB3, LIN28B, S100P, KLF10, LIG4, PDGFB, PRDX3, ST6GAL2, CIZ1, IGFBP2, JUP, PPP1R15A, DNMT3B, GMFB, CDKN2D, CIC, MYL6, GSTP1, SERPINI1, MAPRE1, MMP2, IGFBP3,
EP300, RPL7A, SOX11, NEUROD1, VEGFA, CDKN2B, AKR1B10, RICTOR, NKX2-2, CUL3, PAX5, PDGFD, EEF1D, ALDH1B1, UBE4B, BCAS3, PID1, PLCB2, CDK20, LSAMP, HNRNPF, FRS2, OMA1, ADAM8, CERS4,
TGFB1, TEAD1, GRIA4, SOX9, PDGFC, ELAVL1, TGFB2, MNX1, HUWE1, SOCS6, GJA1, IL2, KDM2B, FUBP1, TSC2, MAP4K1, XRCC2, FOXM1, MAGEA4, IHH, LHX1, DNAJC15, GRIN3A, ROBO1, CLTB,
S100A10, RAB18, SNAI2, SYCP1, ASXL2, FBXL15, GPR68, PDGFA, GFI1, ERAS, SOX8, ATRX, STAT1, MATR3, TOP3A, LASP1, APBA3, BCAT1, ESR2, GRIA1, NEUROG2, ABCB1, SLC5A7, FN1, CALB2,
DCX, NAV3, NUMB, PRKN, RNF2, CDC25A, HDAC1, SMUG1, BRCA2, PRKCE, TMPRSS11D, CDC25C, PDE1C, MIR186, PIWIL2, CDKN2C, TNR, PIKFYVE, KITLG, MAGEA12, NAT10, PRAME, CA2, ZNF148, KLK15,
STRADA, NMBR, CROCC, PHLDA2, ID3, ATG5, JARID2, ADCYAP1, F3, HLA-B, BACH1, SMARCC1, MSH6, HOXB3, ASPH, B2M, CD164, MMP10, PLAU, BDNF, SACK1H, MSI2, DAXX, PLK1, GDI2,
BMP4, CARD17P, FBXO44, SMARCA5, MYLIP, HES5, JAG2, HGF, FOXL1, MAGEA3, FABP3, IRS4, TNFRSF10D, FGF1, PIK3CA, MARK2, SMPD3, GSTA3, GSTA2, RPS6KB1, GSTA4, CNTN5, EEF2K, FLT1, PTER,
HPSE, APOD, ZIC3, GABRA5, FZD10, GSTA1, DDX19B, MAGEA10, CREBBP, KDR, GRP, GABRE, VIPR2, PHF20, COA8, SH3GL1, UNC5B, TP63, ATG12, ANK1, ADRB2, EPHB2, TFAP2A, RHO, NTN1,
ATG7, NEFH, EPHX1, SERPINB3, OGG1, CDK2, ABCB4, BMP7, GH1, DIABLO, NRG1, PTGDS, HPGDS, SLC10A1, IL6
